Organism: Homo sapiens
Source: miEAA, GO Annotations indirect mature

microRNAs (2):
- hsa-miR-192-5p
- hsa-miR-215-5p

microRNA set: MCM complex binding (GO:1904931)
